GO term: regulation of endosome size
Species: Mus musculus
Database: Gene Ontology annotations
Description: Any process that modulates the volume of an endosome, a membrane-bounded organelle that carries materials newly ingested by endocytosis.
Identifier: GO:0051036
Parent terms: is a regulation of vesicle size
Aspect: biological process
Evidence codes: IEA electronic annotation; ISO sequence orthology; ISS sequence or structural similarity; NAS non-traceable author statement

Genes annotated directly (12):
- Als2 (alsin Rho guanine nucleotide exchange factor): involved in, ISS; ISO; IEA
- Bloc1s1 (biogenesis of lysosomal organelles complex-1, subunit 1): involved in, NAS PMID:31314175
- Bloc1s2 (biogenesis of lysosomal organelles complex-1, subunit 2): involved in, NAS PMID:31314175
- Borcs5 (BLOC-1 related complex subunit 5): involved in, NAS PMID:31314175
- Borcs6 (BLOC-1 related complex subunit 6): involved in, NAS PMID:31314175
- Borcs7 (BLOC-1 related complex subunit 7): involved in, NAS PMID:31314175
- Borcs8 (BLOC-1 related complex subunit 8): involved in, NAS PMID:31314175
- Chmp3 (charged multivesicular body protein 3): involved in, ISO; IEA
- Kxd1 (KxDL motif containing 1): involved in, NAS PMID:31314175
- Pclo (piccolo (presynaptic cytomatrix protein)): involved in, ISO
- Rab5a (RAB5A, member RAS oncogene family): involved in, IEA; ISO
- Snapin (SNAP-associated protein): involved in, NAS PMID:31314175

Complexes and other annotated entities (1):
- BORC complex: involved in, NAS PMID:31314175
